Organism: Homo sapiens
Source: Harmonizome dataset GO Cellular Component Annotations 2015
Set type: cellular component

Genes (11):
- ESYT2 (extended synaptotagmin 2)
- PIK3R4 (phosphoinositide-3-kinase regulatory subunit 4)
- ESYT1 (extended synaptotagmin 1)
- ESYT3 (extended synaptotagmin 3)
- CANX (calnexin)
- ACSL4 (acyl-CoA synthetase long chain family member 4)
- ATG14 (autophagy related 14)
- STX17 (syntaxin 17)
- ZFYVE1 (zinc finger FYVE-type containing 1)
- TOMM20 (translocase of outer mitochondrial membrane 20)
- ATG5 (autophagy related 5)

Gene set: organelle membrane contact site
A zone of apposition between the membranes of two organelles, structured by bridging complexes. Membrane contact sites (MCSs) are specialized for communication, including the efficient traffic of small molecules such as Ca2+ ions and lipids, as well as enzyme-substrate interactions. (Gene Ontology, GO_0044232)
Link: http://amigo.geneontology.org/amigo/term/GO:0044232
